Structure: heart (part 12 of 12)
Species: Mus musculus
Database: Alliance of Genome Resources curated wild-type expression
Identifier: EMAPA:16105
Parent terms: is a organ; part of cardiovascular system; part of heart and pericardium
Child terms with annotated genes: cardiogenic plate (55); heart mesentery (34); primitive heart tube (579); sinus venosus (91); bulbus cordis (61); common atrial chamber (143); outflow tract (396); primitive ventricle (321); atrioventricular canal (202); heart atrium (1369); bulboventricular groove (4); endocardial cushion (222); heart ventricle (1559); bulboventricular region (14); bulbar cushion (11); endocardial tissue (62); heart valve (393); aortic sinus (1); endocardial tube (77); endocardial lining (261); cardiac jelly (12); cardiac muscle tissue (631); coronary vascular plexus (6); heart blood vessel (71); heart septum (148); impulse conducting system (40); heart mesenchyme (37); cardiac fibrous skeleton (1); cardiac interstitium (8); heart valve primordium (9); heart endothelium (29); secondary heart field (74); heart apex (21); primary heart field (14); heart trabecula (119); atrioventricular sulcus (10)
Aspect: anatomical structure
Further genes annotated only to more specific terms: 370

Genes expressed here, continued:
- Tmem181a: (TS28, knock-in reporter) PMID:24194600
- Tmem204: (TS13, RNA in situ) PMID:18246200; (TS15, RNA in situ) PMID:18246200
- Tmem222: (TS28, knock-in reporter) PMID:24194600
- Tmem235: (TS28, RT-PCR) PMID:21276448
- Tmem258 (transmembrane protein 258): (TS28, RT-PCR) PMID:15967598
- Tmem26: (TS28, RT-PCR) PMID:21980401
- Tmem50b: (TS17, RNA in situ) PMID:12466854; (TS22, RNA in situ) PMID:14681479; 3 more
- Tmem51: (TS28, knock-in reporter) PMID:24194600
- Tmem61: (TS28, RT-PCR) PMID:29716997
- Tmem64: (TS28, RT-PCR) PMID:17540781
- Tmem86b: (TS28, knock-in reporter) PMID:24194600
- Tmod1: (TS17, knock-in reporter) PMID:14657235; (TS13, immunohistochemistry) PMID:14657235; 7 more
- Tmod3 (tropomodulin 3): (TS22, RNA in situ) PMID:14681479
- Tmpo: (TS22, RNA in situ) PMID:14681479; (TS28, RT-PCR)
- Tmprss13: (TS28, RT-PCR)
- Tmprss2: (TS28, RT-PCR) PMID:16428450
- Tmprss3: (TS17, RNA in situ) PMID:12466854
- Tmprss6: (TS28, RT-PCR) PMID:12744720
- Tmsb10: (TS28, RT-PCR) PMID:19233202
- Tmsb15a: (TS28, RT-PCR) PMID:19233202
- Tmsb15b1: (TS28, RT-PCR) PMID:19233202
- Tmsb15b2: (TS28, RT-PCR) PMID:19233202
- Tmsb15l: (TS28, RT-PCR) PMID:19233202
- Tmsb4x: (TS16, RNA in situ) PMID:14516662; (TS28, RT-PCR) PMID:19233202
- Tmtc3: (TS28, knock-in reporter) PMID:24194600
- Tmx2: (TS28, knock-in reporter) PMID:24194600
- Tnc: (TS13, knock-in reporter) PMID:12823230; (TS17, RT-PCR) PMID:19998061; 11 more
- Tnf: (TS28, RT-PCR); (TS22, RT-PCR) PMID:10077625
- Tnfaip3: (TS17, RNA in situ) PMID:20059953
- Tnfrsf11b: (TS28, northern) PMID:9108485
- Tnfrsf12a: (TS27, northern) PMID:10551889; (TS28, western) PMID:19349318; 1 more
- Tnfrsf19: (TS28, northern) PMID:10764796; (TS23, RNA in situ) PMID:21267068
- Tnfrsf1a: (TS28, knock-in reporter) PMID:24194600; (TS22, RT-PCR) PMID:10077625
- Tnfrsf1b: (TS22, RT-PCR) PMID:10077625
- Tnfrsf22: (TS27, RT-PCR) PMID:22595876; (TS20, RT-PCR) PMID:12102730; 1 more
- Tnfrsf23: (TS28, RT-PCR) PMID:12102730; (TS20, RT-PCR) PMID:12102730; 2 more
- Tnfrsf26: (TS27, RT-PCR) PMID:22595876
- Tnfrsf8: (TS28, RT-PCR)
- Tnip1: (TS28, knock-in reporter) PMID:24194600
- Tnk2: (TS28, northern) PMID:16052498; (TS15, immunohistochemistry) PMID:31219639
- Tnks2: (TS28, knock-in reporter) PMID:24194600
- Tnmd: (TS28, RT-PCR) PMID:11162640; (TS27, northern) PMID:11357195
- Tnnc2: (TS17, RT-PCR) PMID:27166947; (TS15, RT-PCR) PMID:27166947; 1 more
- Tnni1: (TS25, RT-PCR) PMID:32212902; (TS25, RT-PCR) PMID:26475623; 22 more
- Tnni2: (TS17, RT-PCR) PMID:27166947; (TS24, RT-PCR) PMID:20833366; 2 more
- Tnni3: (TS28, RT-PCR) PMID:36927960; (TS28, RT-PCR) PMID:32212902; 23 more
- Tnnt1: (TS21, RT-PCR) PMID:17198697; (TS20, RNA in situ) PMID:11331973; 9 more
- Tnnt2: (TS13, immunohistochemistry) PMID:30297694; (TS15, immunohistochemistry) PMID:39363116; 60 more
- Tnnt3: (TS28, immunohistochemistry) PMID:27166947; (TS17, RT-PCR) PMID:27166947
- Tnpo2: (TS28, knock-in reporter) PMID:24194600
- Tnr: (TS20, immunohistochemistry) PMID:1696875; (TS24, immunohistochemistry) PMID:1696875; 1 more
- Tnrc6a (trinucleotide repeat containing 6a): (TS22, RNA in situ) PMID:14681479
- Tns1: (TS28, northern) PMID:9087448; (TS28, western) PMID:9087448; 1 more
- Tnxb: (TS18, RT-PCR) PMID:12823230; (TS20, RT-PCR) PMID:12823230; 6 more
- Tob2: (TS28, northern) PMID:10940559
- Toe1: (TS28, knock-in reporter) PMID:24194600
- Tomm20: (TS28, western) PMID:30158529; (TS27, western) PMID:30158529; 2 more
- Tomm40: (TS28, western) PMID:29228266
- Tomm6: (TS28, knock-in reporter) PMID:24194600
- Tomm70a: (TS22, RNA in situ) PMID:14681479; (TS26, western) PMID:40025034
- Top2a: (TS22, RNA in situ) PMID:14681479
- Top3a: (TS28, knock-in reporter) PMID:24194600
- Tor1a: (TS28, western) PMID:20015956; (TS26, western) PMID:20015956; 1 more
- Tor1aip1: (TS28, knock-in reporter) PMID:24194600
- Tor1b: (TS26, western) PMID:20015956; (TS28, western) PMID:20015956
- Tor2a: (TS28, western) PMID:20015956
- Tox4: (TS28, knock-in reporter) PMID:24194600
- Tpcn1: (TS28, northern) PMID:19557428; (TS28, knock-in reporter) PMID:24194600
- Tpcn2 (two pore segment channel 2): (TS28, northern) PMID:19557428
- Tpgs2: (TS28, knock-in reporter) PMID:24194600
- Tpi1: (TS28, northern) PMID:2891503; (TS27, RT-PCR) PMID:27694478; 4 more
- Tpk1: (TS28, northern) PMID:10567383
- Tpm1: (TS28, western) PMID:15513965; (TS22, western) PMID:33968922; 1 more
- Tpm2 (tropomyosin 2, beta): (TS19, RT-PCR) PMID:40602408; (TS24, RT-PCR) PMID:40602408
- Tpp1: (TS28, RT-PCR)
- Tppp: (TS28, knock-in reporter) PMID:24194600
- Tprg1: (TS28, RT-PCR) PMID:18256694
- Tprg1l: (TS28, RT-PCR) PMID:18256694
- Tpsab1: (TS28, RT-PCR); (TS28, RT-PCR) PMID:14583634
- Tpsb2: (TS28, RT-PCR) PMID:14583634
- Tra2a: (TS28, knock-in reporter) PMID:24194600
- Trabd2b: (TS28, northern) PMID:25354456; (TS11, RNA in situ) PMID:25354456; 2 more
- Trac: (TS28, RT-PCR)
- Traf3: (TS28, northern) PMID:8660894
- Traf4 (TNF receptor associated factor 4): (TS22, RNA in situ) PMID:14681479
- Trak1: (TS28, western) PMID:23395375
- Trak2: (TS28, western) PMID:23395375
- Trappc10: (TS17, RNA in situ) PMID:12466854; (TS22, RNA in situ) PMID:14681479; 1 more
- Trappc2b: (TS28, knock-in reporter) PMID:24194600
- Trarg1: (TS28, RT-PCR) PMID:17689857
- Trbv14: (TS28, RT-PCR)
- Trdmt1: (TS28, RNase protection) PMID:9425235; (TS28, knock-in reporter) PMID:24194600
- Trdn: (TS27, RT-PCR) PMID:15777620; (TS28, RT-PCR) PMID:15777620
- Trerf1: (TS28, northern) PMID:12556907
- Trhr: (TS22, RNA in situ) PMID:14681479
- Trib2: (TS28, knock-in reporter) PMID:24194600
- Trib3: (TS28, RT-PCR) PMID:31202927; (TS28, RT-PCR) PMID:36539111; 1 more
- Trim11: (TS28, northern) PMID:18275850
- Trim25: (TS22, RNA in situ) PMID:14681479
- Trim28: (TS28, northern) PMID:8986806
- Trim3: (TS28, knock-in reporter) PMID:24194600
- Trim30a: (TS17, RT-PCR) PMID:29859889
- Trim39: (TS28, knock-in reporter) PMID:24194600
- Trim54 (tripartite motif-containing 54): (TS24, RNA in situ) PMID:10953002; (TS17, RNA in situ) PMID:10953002; 7 more
- Trim55: (TS26, western) PMID:21185285; (TS27, RT-PCR) PMID:21185285; 8 more
- Trim63: (TS27, RT-PCR) PMID:21185285; (TS28, RT-PCR) PMID:21185285; 1 more
- Trim71: (TS28, western) PMID:20824311
- Trim72: (TS27, western) PMID:20466981; (TS27, western) PMID:20139895; 8 more
- Trip13: (TS28, RT-PCR) PMID:17696610
- Trip6: (TS28, northern) PMID:10826496; (TS24, RNA in situ) PMID:10826496
- Triqk: (TS28, RT-PCR) PMID:18828657
- Trmt112: (TS26, RT-PCR) PMID:22685353; (TS20, RT-PCR) PMID:22685353; 3 more
- Trmt1l: (TS23, knock-in reporter) PMID:17198746; (TS28, RT-PCR) PMID:17198746; 5 more
- Trmt2a: (TS28, RT-PCR) PMID:14614146; (TS17, RNA in situ) PMID:14614146
- Trp53: (TS28, northern) PMID:8945939; (TS28, northern) PMID:8077211; 12 more
- Trp53bp2: (TS22, RNA in situ) PMID:14681479
- Trp53inp1: (TS26, RT-PCR) PMID:27694478; (TS27, RT-PCR) PMID:27694478; 1 more
- Trp53inp2: (TS19, RNA in situ) PMID:17238154; (TS15, RNA in situ) PMID:17238154; 1 more
- Trp63: (TS20, RT-PCR) PMID:25190801; (TS21, RT-PCR) PMID:17198697; 3 more
- Trpc7: (TS17, RNA in situ) PMID:20059953
- Trpm2: (TS17, RNA in situ) PMID:12466854
- Trpm5: (TS27, RT-PCR) PMID:10915772
- Trpm6: (TS28, RT-PCR) PMID:25692682; (TS25, RT-PCR) PMID:25692682; 2 more
- Trpm7: (TS28, RT-PCR) PMID:25692682; (TS28, knock-in reporter) PMID:24194600; 3 more
- Trps1: (TS19, RNA in situ) PMID:20059953
- Trpt1: (TS28, northern) PMID:12051830
- Tsc1: (TS15, northern) PMID:11438694; (TS21, northern) PMID:11438694
- Tsc2: (TS28, northern) PMID:8777431; (TS28, northern) PMID:8945939; 10 more
- Tsc22d1: (TS15, RNA in situ) PMID:10473130; (TS17, RNA in situ) PMID:20059953; 2 more
- Tsg101: (TS28, RT-PCR)
- Tspan18: (TS28, knock-in reporter) PMID:24194600
- Tspan3: (TS28, northern) PMID:12051830
- Tspan32: (TS27, RT-PCR) PMID:10915772
- Tspan5: (TS16, RNA in situ) PMID:11472858; (TS21, RNA in situ) PMID:11472858
- Tspear: (TS17, RNA in situ) PMID:12466854
- Tspo: (TS28, RT-PCR) PMID:14630713; (TS28, RT-PCR) PMID:19729679
- Tspyl1: (TS28, northern) PMID:9730615
- Tspyl2: (TS20, immunohistochemistry) PMID:12619135; (TS17, immunohistochemistry) PMID:12619135; 4 more
- Tssc4: (TS27, RT-PCR) PMID:10915772
- Tst: (TS22, RNA in situ) PMID:14681479
- Ttc28: (TS28, northern) PMID:23036704
- Ttc3: (TS18, RNA in situ) PMID:10473140; (TS22, RNA in situ) PMID:10473140; 7 more
- Ttc36: (TS28, RT-PCR) PMID:27826126
- Ttc8: (TS28, RT-PCR) PMID:25776555
- Ttc9: (TS26, western) PMID:22917536; (TS28, western) PMID:22917536
- Ttn: (TS12, immunohistochemistry) PMID:8604138; (TS14, RNA in situ) PMID:19406126; 12 more
- Ttpa: (TS28, RT-PCR) PMID:15939374
- Tub: (TS28, northern) PMID:9700199
- Tuba1a: (TS27, northern) PMID:3839797; (TS28, RT-PCR) PMID:20466094; 2 more
- Tuba1b: (TS27, northern) PMID:3839797; (TS28, northern) PMID:3839797
- Tuba3a: (TS28, RT-PCR) PMID:34326397
- Tuba3b: (TS28, RT-PCR) PMID:34326397
- Tuba8 (tubulin, alpha 8): (TS28, RT-PCR) PMID:20466094
- Tubb2a: (TS28, northern) PMID:3839797; (TS28, RT-PCR); 1 more
- Tubb2b: (TS28, RT-PCR) PMID:20466094; (TS28, RT-PCR) PMID:26105993
- Tubb3: (TS28, RT-PCR) PMID:20466094
- Tubb4a: (TS28, RT-PCR); (TS28, RT-PCR) PMID:18603407; 1 more
- Tubb5: (TS28, northern) PMID:3839797; (TS27, northern) PMID:3839797; 2 more
- Tubg1 (tubulin, gamma 1): (TS23, immunohistochemistry) PMID:19251731; (TS19, immunohistochemistry) PMID:19251731
- Tubg2: (TS19, immunohistochemistry) PMID:19251731; (TS23, immunohistochemistry) PMID:19251731
- Tug1: (TS28, northern) PMID:15797018
- Tulp3: (TS28, knock-in reporter) PMID:24194600
- Twf1: (TS22, RNA in situ) PMID:14681479
- Twist1: (TS28, RT-PCR) PMID:7547472; (TS28, RT-PCR) PMID:22442009; 1 more
- Twist2: (TS28, RT-PCR) PMID:7589808
- Twsg1: (TS28, RT-PCR); (TS28, northern) PMID:12665593; 1 more
- Txn2: (TS27, western) PMID:38266827; (TS21, western) PMID:38266827; 1 more
- Txndc5: (TS23, RNA in situ) PMID:21267068
- Txnip: (TS22, RNA in situ) PMID:14681479; (TS28, knock-in reporter) PMID:24194600
- Txnrd1: (TS28, northern) PMID:15831471
- Txnrd2: (TS28, RT-PCR) PMID:14614146; (TS16, RT-PCR) PMID:15778864
- Tyms: (TS20, knock-in reporter) PMID:24194600; (TS22, RNA in situ) PMID:14681479; 1 more
- Tyro3 (TYRO3 protein tyrosine kinase 3): (TS22, RNase protection) PMID:7857657
- Tyrp1: (TS23, RNA in situ) PMID:21267068
- Tyw1: (TS28, knock-in reporter) PMID:24194600
- U2af1: (TS17, RNA in situ) PMID:12466854; (TS28, RT-PCR) PMID:12466854
- Uaca: (TS28, northern) PMID:12761289
- Ubb (ubiquitin B): (TS28, RT-PCR) PMID:15265030; (TS20, knock-in reporter) PMID:22393459
- Ubc: (TS20, knock-in reporter) PMID:22393459
- Ube2b: (TS19, western) PMID:38038666; (TS15, western) PMID:38038666; 4 more
- Ube2e1: (TS24, RNA in situ) PMID:22783725; (TS22, RNA in situ) PMID:22783725; 1 more
- Ube2g1: (TS28, knock-in reporter) PMID:24194600
- Ube2g2 (ubiquitin-conjugating enzyme E2G 2): (TS22, RNA in situ) PMID:14681479; (TS17, RNA in situ) PMID:12466854
- Ube2h: (TS28, RT-PCR)
- Ube2j1: (TS28, knock-in reporter) PMID:24194600
- Ube2k: (TS22, RNA in situ) PMID:14681479
- Ube2l3 (ubiquitin-conjugating enzyme E2L 3): (TS28, northern) PMID:8901595
- Ube2m: (TS28, knock-in reporter) PMID:24194600
- Ube2o: (TS28, knock-in reporter) PMID:24194600
- Ube2q1: (TS28, RT-PCR) PMID:23108111
- Ube2ql1 (ubiquitin-conjugating enzyme E2Q family-like 1): (TS28, RT-PCR) PMID:31202927
- Ube3b: (TS22, RNA in situ) PMID:14681479
- Ube3c: (TS28, knock-in reporter) PMID:24194600; (TS20, knock-in reporter) PMID:24194600; 1 more
- Ube4b: (TS22, western) PMID:22174917; (TS27, western) PMID:22174917; 3 more
- Ubp1: (TS28, knock-in reporter) PMID:24194600
- Ubqln4: (TS28, northern) PMID:20940304; (TS28, northern) PMID:11162551; 1 more
- Ubr1: (TS28, northern) PMID:9653112
- Ubr4: (TS22, RNA in situ) PMID:14681479
- Ubxn7: (TS28, knock-in reporter) PMID:24194600
- Ubxn8: (TS28, northern) PMID:9931425
- Uchl1: (TS22, RNA in situ) PMID:14681479; (TS28, RT-PCR) PMID:15746173; 3 more
- Uchl3: (TS28, northern) PMID:11829485; (TS28, northern) PMID:10713173
- Uchl4: (TS28, RT-PCR) PMID:29590634
- Ucp2: (TS27, western) PMID:29988383; (TS27, RT-PCR) PMID:27694478; 6 more
- Ucp3: (TS27, western) PMID:29988383; (TS28, northern) PMID:9666083; 2 more
- Ufd1: (TS17, RT-PCR) PMID:11804793; (TS15, RNA in situ) PMID:11578863; 4 more
- Ugdh: (TS22, RNA in situ) PMID:14681479
- Ugp2: (TS25, RT-PCR) PMID:27215380
- Ugt2b34: (TS22, RNA in situ) PMID:14681479
- Uhmk1: (TS27, northern) PMID:7724523
- Ulk1: (TS28, RT-PCR) PMID:27166947
- Umodl1: (TS17, RNA in situ) PMID:12466854
- Unc45b: (TS28, RT-PCR) PMID:12383505
- Uncx: (TS22, RNA in situ) PMID:14681479; (TS28, northern) PMID:8855241
- Ung: (TS28, RT-PCR) PMID:22403008; (TS28, northern) PMID:10871356
- Upf2 (UPF2 regulator of nonsense transcripts homolog (yeast)): (TS28, western) PMID:27149259
- Upk3b: (TS20, RT-PCR) PMID:25389758
- Uqcr10: (TS22, RNA in situ) PMID:14681479
- Uqcr11: (TS22, RNA in situ) PMID:14681479
- Uqcrb: (TS22, RNA in situ) PMID:14681479
- Uqcrc1: (TS22, RNA in situ) PMID:14681479; (TS21, immunohistochemistry) PMID:17049929; 1 more
- Uqcrc2 (ubiquinol cytochrome c reductase core protein 2): (TS27, western) PMID:32212902; (TS17, western) PMID:33913477; 17 more
- Uqcrfs1: (TS28, western) PMID:17376863; (TS28, western) PMID:29228266; 1 more
- Uqcrh: (TS26, RT-PCR) PMID:39682078
- Uqcrq: (TS22, RNA in situ) PMID:14681479; (TS28, RT-PCR) PMID:16901643
- Urb1: (TS17, RNA in situ) PMID:12466854; (TS28, RT-PCR) PMID:12466854
- Uri1: (TS28, northern) PMID:9878255
- Use1: (TS28, RT-PCR) PMID:16939003; (TS14, RNA in situ) PMID:16939003
- Usf3: (TS28, knock-in reporter) PMID:24194600
- Ush1c: (TS28, RT-PCR) PMID:15461667
- Ushbp1: (TS28, RT-PCR) PMID:22016184
- Usp10: (TS28, RT-PCR)
- Usp14: (TS28, knock-in reporter) PMID:24194600
- Usp16: (TS17, RNA in situ) PMID:12466854; (TS28, RT-PCR) PMID:12466854; 2 more
- Usp17la: (TS28, RT-PCR)
- Usp2: (TS15, immunohistochemistry) PMID:14686789; (TS28, knock-in reporter) PMID:24194600; 5 more
- Usp22 (ubiquitin specific peptidase 22): (TS28, RNA in situ) PMID:16378762; (TS28, northern) PMID:16378762; 3 more
- Usp25: (TS28, RT-PCR) PMID:12466854; (TS28, RT-PCR) PMID:25313962; 5 more
- Usp28: (TS28, RT-PCR) PMID:25313962; (TS28, RT-PCR) PMID:28077597; 3 more
- Usp3: (TS28, knock-in reporter) PMID:24194600
- Usp38: (TS28, knock-in reporter) PMID:24194600
- Usp40: (TS28, RT-PCR) PMID:28148530
- Usp42: (TS28, northern) PMID:16904385
- Usp8: (TS28, northern) PMID:11500497; (TS28, western) PMID:11500497
- Usp9x: (TS28, RT-PCR) PMID:9384609
- Utp18: (TS24, RT-PCR) PMID:20833366
- Utp6: (TS22, RT-PCR) PMID:16138909; (TS17, RT-PCR) PMID:16138909; 1 more
- Utrn: (TS28, RT-PCR)
- Uty (ubiquitously transcribed tetratricopeptide repeat containing, Y-linked): (TS23, RT-PCR) PMID:24105479; (TS19, RT-PCR) PMID:8944031; 6 more
- Vamp7: (TS28, northern) PMID:10564831
- Vamp8: (TS28, knock-in reporter) PMID:24194600
- Vangl2: (TS28, northern) PMID:11431695; (TS20, RT-PCR) PMID:32511952
- Vars1: (TS22, RNA in situ) PMID:14681479
- Vasp (vasodilator-stimulated phosphoprotein): (TS28, western) PMID:10069337
- Vav2: (TS28, northern) PMID:8710375; (TS28, RT-PCR)
- Vax2: (TS28, RT-PCR) PMID:15703187
- Vbp1: (TS28, RNA in situ) PMID:9931330; (TS28, northern) PMID:9931330
- Vcam1: (TS11, immunohistochemistry) PMID:7539357; (TS13, immunohistochemistry) PMID:12361961; 3 more
- Vcan: (TS21, western) PMID:17822691; (TS22, RT-PCR) PMID:16691565; 26 more
- Vcl: (TS28, western) PMID:35856020; (TS28, western) PMID:18061163; 9 more
- Vdac1: (TS27, western) PMID:29988383; (TS18, immunohistochemistry) PMID:17049929; 7 more
- Vdac2: (TS22, RNA in situ) PMID:14681479
- Vegfa: (TS17, RT-PCR) PMID:35159350; (TS22, immunohistochemistry) PMID:23619295; 34 more
- Vegfb: (TS20, immunohistochemistry) PMID:10340753; (TS28, northern) PMID:8637916; 10 more
- Vegfc (vascular endothelial growth factor C): (TS20, RT-PCR) PMID:28164238; (TS20, RT-PCR) PMID:24016759; 3 more
- Vegfd: (TS20, RT-PCR) PMID:24016759
- Veph1: (TS28, RT-PCR) PMID:15388229
- Vezf1: (TS28, northern) PMID:9986727; (TS28, RT-PCR) PMID:14592969; 1 more
- Vezt: (TS28, knock-in reporter) PMID:24194600
- Vgll3: (TS28, northern) PMID:19118645; (TS28, RT-PCR) PMID:19118645
- Vim: (TS22, RNA in situ) PMID:14681479; (TS28, western) PMID:24142690; 7 more
- Vldlr: (TS28, RT-PCR) PMID:31202927; (TS22, RNA in situ) PMID:14681479; 3 more
- Vma21: (TS28, RT-PCR) PMID:37756622; (TS28, western) PMID:37756622
- Vma22: (TS28, RT-PCR) PMID:16378758; (TS28, northern) PMID:16378758
- Vmp1: (TS28, western) PMID:42284404; (TS27, western) PMID:42284404; 1 more
- Vopp1: (TS28, knock-in reporter) PMID:24194600
- Vps13b: (TS28, RT-PCR) PMID:37573958
- Vps13c: (TS28, knock-in reporter) PMID:24194600
- Vps25: (TS17, RT-PCR) PMID:37573008; (TS19, western) PMID:37573008; 2 more
- Vps26a: (TS23, RT-PCR) PMID:41666193; (TS28, RT-PCR) PMID:41666193
- Vps26c: (TS28, RT-PCR) PMID:12466854; (TS28, northern) PMID:9399594; 2 more
- Vps35: (TS28, RT-PCR); (TS28, RT-PCR) PMID:8678978
- Vps36: (TS19, RT-PCR) PMID:37573008; (TS17, western) PMID:37573008; 2 more
- Vps37a: (TS17, western) PMID:37573008; (TS19, western) PMID:37573008; 2 more
- Vps39: (TS20, knock-in reporter) PMID:24194600; (TS28, northern) PMID:20961651; 1 more
- Vps4a: (TS19, RT-PCR) PMID:37573008; (TS19, western) PMID:37573008; 3 more
- Vps52: (TS28, RT-PCR) PMID:15112104
- Vps72: (TS22, western) PMID:33913477; (TS17, western) PMID:33913477; 3 more
- Vps9d1: (TS28, knock-in reporter) PMID:24194600
- Vrk2: (TS28, RT-PCR) PMID:12417526
- Vsir: (TS28, northern) PMID:21768399
- Vsnl1: (TS19, RNA in situ) PMID:16870172; (TS17, immunohistochemistry) PMID:22138150; 2 more
- Vsx1: (TS22, RT-PCR) PMID:11731243; (TS27, RT-PCR) PMID:11731243
- Vta1: (TS19, western) PMID:37573008; (TS17, western) PMID:37573008
- Vtcn1: (TS28, RT-PCR) PMID:12920180
- Vtn: (TS16, immunohistochemistry) PMID:17504807; (TS16, immunohistochemistry) PMID:19760599; 2 more
- Vwa2 (von Willebrand factor A domain containing 2): (TS17, immunohistochemistry) PMID:14506275; (TS27, RT-PCR) PMID:14506275
- Vwa8: (TS28, RT-PCR) PMID:29660410
- Vwc2: (TS28, RT-PCR) PMID:17400546; (TS28, RT-PCR) PMID:19852960
- Vwc2l: (TS28, RT-PCR) PMID:19852960
- Vwf: (TS12, immunohistochemistry) PMID:1936575; (TS20, immunohistochemistry) PMID:11807041; 1 more
- Wars1: (TS28, knock-in reporter) PMID:24194600
- Was: (TS15, immunohistochemistry) PMID:31219639
- Wasf1: (TS23, knock-in reporter) PMID:12716942; (TS20, knock-in reporter) PMID:12716942
- Wasf2: (TS28, RT-PCR) PMID:12856283
- Washc1: (TS28, western) PMID:23974797; (TS28, northern) PMID:11701968
- Washc3: (TS28, knock-in reporter) PMID:24194600
- Wbp11: (TS20, immunohistochemistry) PMID:33276377
- Wbp1l: (TS28, knock-in reporter) PMID:24194600
- Wdfy3: (TS24, RT-PCR) PMID:30428088; (TS17, RT-PCR) PMID:30428088; 3 more
- Wdpcp (WD repeat containing planar cell polarity effector): (TS28, RT-PCR) PMID:34518561; (TS28, RT-PCR) PMID:34225660
- Wdr1: (TS15, RNA in situ) PMID:29654745
- Wdr12: (TS28, knock-in reporter) PMID:24194600
- Wdr19: (TS28, northern) PMID:12906858
- Wdr36: (TS28, knock-in reporter) PMID:24194600
- Wdr4: (TS17, RNA in situ) PMID:12466854
- Wdr45: (TS28, western) PMID:34799629
- Wdr46: (TS28, RT-PCR) PMID:15112104
- Wdr47: (TS26, western) PMID:32320668
- Wdr5: (TS28, northern) PMID:11551928
- Wdr83: (TS28, immunohistochemistry) PMID:37509073; (TS20, immunohistochemistry) PMID:37509073
- Wfdc17: (TS28, RT-PCR) PMID:31202927
- Wfikkn1: (TS28, RT-PCR) PMID:31960486
- Wfikkn2: (TS28, RT-PCR) PMID:12595574
- Whamm: (TS28, knock-in reporter) PMID:24194600
- Wif1 (Wnt inhibitory factor 1): (TS22, RT-PCR) PMID:21041481; (TS28, RT-PCR) PMID:21041481; 4 more
- Wincr1: (TS21, RT-PCR) PMID:29209359
- Wnk1 (WNK lysine deficient protein kinase 1): (TS20, RNA in situ) PMID:23451271; (TS28, RNA in situ) PMID:23451271; 4 more
- Wnt1: (TS28, RT-PCR)
- Wnt10a: (TS19, RNA in situ) PMID:18364260; (TS23, northern) PMID:8875992; 1 more
- Wnt10b (WNT family member 10B): (TS22, RT-PCR) PMID:21041481; (TS28, northern) PMID:8875992; 3 more
- Wnt11: (TS22, RT-PCR) PMID:21041481; (TS27, RT-PCR) PMID:21041481; 11 more
- Wnt16: (TS22, RT-PCR) PMID:21041481; (TS27, RT-PCR) PMID:21041481; 5 more
- Wnt2: (TS26, RT-PCR) PMID:21041481; (TS28, northern) PMID:17943183; 15 more
- Wnt2b: (TS26, RT-PCR) PMID:21041481; (TS28, RT-PCR) PMID:21041481; 2 more
- Wnt3: (TS19, RNA in situ) PMID:18364260
- Wnt4: (TS26, RT-PCR) PMID:21041481; (TS28, RT-PCR) PMID:21041481; 5 more
- Wnt5a: (TS28, northern) PMID:2279700; (TS21, RT-PCR) PMID:17198697; 8 more
- Wnt5b: (TS27, RT-PCR) PMID:21041481; (TS28, RT-PCR) PMID:21041481; 4 more
- Wnt7b: (TS27, RT-PCR) PMID:21041481; (TS26, RT-PCR) PMID:21041481; 1 more
- Wnt8a (WNT family member 8A): (TS23, RNA in situ) PMID:21267068; (TS28, RT-PCR) PMID:10640709; 2 more
- Wnt9a: (TS22, RNA in situ) PMID:14681479; (TS23, RNA in situ) PMID:21267068; 1 more
- Wnt9b: (TS26, RT-PCR) PMID:21041481; (TS22, RT-PCR) PMID:21041481; 6 more
- Wt1: (TS17, immunohistochemistry) PMID:19097191; (TS17, RT-PCR) PMID:19998061; 18 more
- Wtap: (TS28, RT-PCR) PMID:11001926
- Wwox (WW domain-containing oxidoreductase): (TS15, immunohistochemistry) PMID:15026124; (TS28, western) PMID:17360458; 1 more
- Wwtr1: (TS20, RT-PCR) PMID:16870172
- Xbp1: (TS15, RT-PCR) PMID:10425189; (TS19, RT-PCR) PMID:16452489; 3 more
- Xdh: (TS28, RT-PCR) PMID:27914912
- Xiap: (TS28, RT-PCR)
- Xirp1: (TS28, western) PMID:19843512; (TS28, immunohistochemistry) PMID:19843512; 4 more
- Xirp2: (TS27, RT-PCR) PMID:25653358; (TS28, northern) PMID:16708114; 1 more
- Xist: (TS19, RT-PCR) PMID:9074937
- Xpnpep3: (TS28, knock-in reporter) PMID:24194600
- Xpo7: (TS27, RT-PCR) PMID:19075228; (TS22, RT-PCR) PMID:19075228; 2 more
- Xrcc1 (X-ray repair complementing 1): (TS28, RT-PCR)
- Xrcc3: (TS28, knock-in reporter) PMID:24194600
- Xrcc4: (TS15, RT-PCR) PMID:24913804; (TS13, RT-PCR) PMID:24913804
- Yaf2: (TS16, RNA in situ) PMID:14557078
- Yap1: (TS22, western) PMID:38414852; (TS27, western) PMID:38414852; 3 more
- Ybey: (TS28, RT-PCR) PMID:12466854; (TS17, RNA in situ) PMID:12466854
- Ybx1: (TS28, western) PMID:16954378; (TS21, RNA in situ) PMID:17082189
- Ybx3: (TS15, RNA in situ) PMID:20059953; (TS15, RNA in situ) PMID:24146773
- Yes1: (TS20, RT-PCR) PMID:16870172
- Yif1a: (TS28, RT-PCR) PMID:25208654
- Yif1b: (TS28, RT-PCR) PMID:25208654
- Yipf5: (TS28, RT-PCR) PMID:25208654
- Yipf7: (TS28, western) PMID:25208654; (TS28, RT-PCR) PMID:25208654
- Yju2: (TS28, knock-in reporter) PMID:24194600
- Ylpm1: (TS28, knock-in reporter) PMID:24194600
- Yod1: (TS28, knock-in reporter) PMID:24194600
- Ywhab: (TS20, RT-PCR) PMID:23071090; (TS26, RT-PCR) PMID:23071090
- Ywhae: (TS20, RT-PCR) PMID:23071090; (TS22, RNA in situ) PMID:14681479; 11 more
- Ywhag: (TS20, RT-PCR) PMID:23071090; (TS22, RNA in situ) PMID:14681479; 1 more
- Ywhah: (TS22, RNA in situ) PMID:14681479; (TS26, RT-PCR) PMID:23071090; 2 more
- Ywhaq: (TS17, RT-PCR) PMID:19998061; (TS20, RT-PCR) PMID:23071090; 4 more
- Ywhaz: (TS20, RT-PCR) PMID:23071090; (TS28, RT-PCR); 1 more
- Yy1 (YY1 transcription factor): (TS27, RT-PCR) PMID:19638226; (TS28, RT-PCR) PMID:19638226; 5 more
- Yy2: (TS27, RT-PCR) PMID:19638226; (TS28, RT-PCR) PMID:27791185; 5 more
- Zbed4: (TS28, northern) PMID:21850176
- Zbp1: (TS15, RNA in situ) PMID:20059953; (TS17, RNA in situ) PMID:20059953; 1 more
- Zbtb16: (TS28, northern) PMID:8541544; (TS27, RT-PCR) PMID:7892256; 8 more
- Zbtb20: (TS28, immunohistochemistry) PMID:38166470; (TS28, RT-PCR) PMID:38166470; 4 more
- Zbtb22: (TS28, RT-PCR) PMID:15112104
- Zbtb24: (TS19, RNA in situ) PMID:20059953; (TS17, RNA in situ) PMID:20059953
- Zbtb3: (TS17, RNA in situ) PMID:20059953; (TS15, RNA in situ) PMID:20059953
- Zbtb33: (TS17, RNA in situ) PMID:20059953
- Zbtb35: (TS28, RT-PCR) PMID:12163020
- Zbtb4: (TS28, knock-in reporter) PMID:24194600
- Zbtb41: (TS15, RNA in situ) PMID:20059953
- Zbtb43: (TS28, knock-in reporter) PMID:24194600
- Zbtb46: (TS28, knock-in reporter) PMID:24194600
- Zbtb5: (TS28, knock-in reporter) PMID:24194600
- Zbtb7a: (TS28, northern) PMID:9927193
- Zbtb9: (TS15, RNA in situ) PMID:20059953
- Zc3h8: (TS28, northern) PMID:11318609
- Zcchc8: (TS17, RNA in situ) PMID:20059953
- Zdbf2: (TS28, RT-PCR) PMID:24589776; (TS27, RT-PCR) PMID:24589776
- Zdbf2linc: (TS23, RT-PCR) PMID:23764515; (TS24, RT-PCR) PMID:26025256; 1 more
- Zdhhc1: (TS17, RNA in situ) PMID:20059953
- Zdhhc13: (TS17, RNA in situ) PMID:20059953
- Zdhhc16: (TS17, RNA in situ) PMID:20059953; (TS15, RNA in situ) PMID:20059953
- Zdhhc17 (zinc finger, DHHC domain containing 17): (TS15, RNA in situ) PMID:25478910
- Zdhhc5: (TS15, RNA in situ) PMID:20059953; (TS17, RNA in situ) PMID:20059953
- Zdhhc6: (TS17, RNA in situ) PMID:20059953
- Zdhhc8: (TS17, RNA in situ) PMID:14614146; (TS28, RT-PCR) PMID:14614146
- Zeb1: (TS28, northern) PMID:10567582; (TS15, knock-in reporter) PMID:42121129
- Zeb2: (TS28, northern) PMID:11448942; (TS28, northern) PMID:15006694; 9 more
- Zfand5: (TS22, RNA in situ) PMID:14681479
- Zfhx2: (TS28, northern) PMID:16257534
- Zfhx3: (TS28, RT-PCR) PMID:10873665
- Zfhx4: (TS28, RT-PCR) PMID:10873665
- Zfp1: (TS28, northern) PMID:2574853; (TS17, RNA in situ) PMID:20059953
- Zfp101: (TS28, RT-PCR) PMID:15112104
- Zfp106: (TS22, RNA in situ) PMID:27418600; (TS20, RNA in situ) PMID:27418600; 6 more
- Zfp125 (zinc finger protein 125): (TS27, northern) PMID:10196477; (TS28, northern) PMID:10196477
- Zfp13: (TS28, northern) PMID:2452975
- Zfp148: (TS28, RT-PCR) PMID:31455666; (TS28, knock-in reporter) PMID:24194600
- Zfp185 (zinc finger protein 185): (TS28, northern) PMID:8828036; (TS28, RT-PCR) PMID:8828036
- Zfp207: (TS28, knock-in reporter) PMID:24194600
- Zfp219: (TS28, RT-PCR) PMID:36076959; (TS28, RT-PCR) PMID:20940257; 8 more
- Zfp24: (TS28, northern) PMID:10542327
- Zfp26 (zinc finger protein 26): (TS28, northern) PMID:3143103
- Zfp260: (TS15, immunohistochemistry) PMID:16166646
- Zfp27: (TS28, northern) PMID:3143103
- Zfp275: (TS28, RT-PCR) PMID:8828036
- Zfp276: (TS28, northern) PMID:10936049
- Zfp281: (TS17, RNA in situ) PMID:20059953; (TS28, RT-PCR) PMID:31455666
- Zfp324 (zinc finger protein 324): (TS15, RNA in situ) PMID:20059953
- Zfp346: (TS28, knock-in reporter) PMID:24194600
- Zfp354a: (TS28, RT-PCR)
- Zfp354c: (TS27, northern) PMID:12070276; (TS25, northern) PMID:12070276; 4 more
- Zfp36: (TS28, RT-PCR)
- Zfp365: (TS28, RT-PCR) PMID:16617106
- Zfp36l1: (TS17, RNA in situ) PMID:20059953; (TS28, RT-PCR)
- Zfp36l2: (TS28, northern) PMID:19633199
- Zfp385b: (TS17, RNA in situ) PMID:26755636
- Zfp395: (TS28, knock-in reporter) PMID:24194600
- Zfp414: (TS28, RT-PCR) PMID:15112104
- Zfp420: (TS28, knock-in reporter) PMID:24194600
- Zfp422: (TS28, northern) PMID:12489153; (TS28, northern) PMID:12952191; 6 more
- Zfp423: (TS28, RT-PCR) PMID:15048087; (TS22, RNA in situ) PMID:14681479
- Zfp449: (TS28, RT-PCR) PMID:25546433
- Zfp469: (TS28, RT-PCR) PMID:29716997
- Zfp51: (TS28, northern) PMID:10384051
- Zfp52: (TS21, RT-PCR) PMID:16971476
- Zfp521: (TS28, northern) PMID:19095088
- Zfp536: (TS28, northern) PMID:19398580; (TS19, RNA in situ) PMID:20059953; 3 more
- Zfp54: (TS28, northern) PMID:10384051
- Zfp580: (TS28, knock-in reporter) PMID:24194600
- Zfp60: (TS28, knock-in reporter) PMID:24194600
- Zfp609: (TS28, knock-in reporter) PMID:24194600
- Zfp62: (TS21, RT-PCR) PMID:16971476; (TS28, northern) PMID:8808410; 2 more
- Zfp64: (TS28, northern) PMID:18430783; (TS28, RT-PCR) PMID:18430783
- Zfp69: (TS11, RNA in situ) PMID:18246200; (TS13, RNA in situ) PMID:18246200
- Zfp704: (TS19, knock-in reporter) PMID:17693064
- Zfp764: (TS19, RNA in situ) PMID:20059953
- Zfp788: (TS22, RNA in situ) PMID:14681479
- Zfp81: (TS28, RT-PCR) PMID:15112104
- Zfp830: (TS28, northern) PMID:15988037; (TS28, knock-in reporter) PMID:24194600
- Zfp866: (TS19, RNA in situ) PMID:20059953; (TS17, RNA in situ) PMID:20059953
- Zfp871: (TS28, knock-in reporter) PMID:24194600
- Zfp90: (TS28, RT-PCR) PMID:7576184; (TS28, northern) PMID:7576184
- Zfp932 (zinc finger protein 932): (TS28, RT-PCR) PMID:21177534
- Zfp958: (TS17, RNA in situ) PMID:20059953
- Zfp961: (TS28, knock-in reporter) PMID:24194600
- Zfpl1: (TS28, knock-in reporter) PMID:24194600
- Zfpm1 (zinc finger protein, multitype 1): (TS22, RNA in situ) PMID:14681479; (TS28, northern) PMID:14614148
- Zfpm2 (zinc finger protein, multitype 2): (TS15, RNA in situ) PMID:9927675; (TS15, RNA in situ) PMID:9927674; 26 more
- Zfy1: (TS20, RT-PCR) PMID:1968414
- Zfy2: (TS20, RT-PCR) PMID:1968414
- Zfyve21: (TS28, knock-in reporter) PMID:24194600
- Zfyve9: (TS28, western) PMID:25170969
- Zglp1: (TS28, RT-PCR) PMID:21123517
- Zic3: (TS28, RNase protection) PMID:8557628
- Zim1: (TS22, RT-PCR) PMID:20168089; (TS28, northern) PMID:10196374; 1 more
- Zkscan17: (TS28, northern) PMID:15169884
- Zmat3: (TS26, RT-PCR) PMID:28698371
- Zmiz2: (TS28, knock-in reporter) PMID:24194600
- Zmym3: (TS28, northern) PMID:10662551
- Znhit1: (TS22, western) PMID:33913477; (TS20, western) PMID:33913477; 6 more
- Znrd2: (TS24, northern) PMID:10512749
- Zpr1: (TS28, northern) PMID:8650580
- Zrsr2: (TS28, RT-PCR)
- Zscan10: (TS20, RNA in situ) PMID:25111779; (TS28, RNA in situ) PMID:25111779; 1 more
- Zscan20 (zinc finger and SCAN domains 20): (TS23, RNA in situ) PMID:21267068
- Zscan21: (TS28, knock-in reporter) PMID:24194600
- Zscan5b (zinc finger and SCAN domain containing 5B): (TS28, RT-PCR) PMID:31155506
